Primary Congenital Glaucoma 3, D
Rattus norvegicus, Rat Genome Database disease ontology annotations

Identifier: DOID:9003580
Synonyms: GLC3D
Parent terms: is a primary congenital glaucoma
Evidence codes: ISO sequence orthology

Genes annotated directly (1):
- Ltbp2 (latent transforming growth factor beta binding protein 2): ISO from CTD; ISO from OMIM; ISO from ClinVar PMID:10655546; 4 more
